Decreased adipose tissue around neck
Homo sapiens, Human Phenotype Ontology gene annotations

Reduced amount of adipose tissue in the region of the neck.

Identifier: HP:0005995
Synonyms: Loss of adipose tissue around the neck; Loss of fat around neck
Parent terms: is a Reduced subcutaneous adipose tissue

Genes with this phenotype in their diseases (2):
- CAV1 (caveolin 1): partial lipodystrophy, congenital cataracts, and neurodegeneration syndrome (OMIM:606721)
- ZMPSTE24 (zinc metallopeptidase STE24): mandibuloacral dysplasia with type B lipodystrophy (OMIM:608612)
